ZFP64 (ZFP64 zinc finger protein)
Homo sapiens, ChEA3 tissue library, upper GI

Content: genes co-expressed with the factor in samples of this tissue

Co-expressed genes (300):
SLC2A4RG, ACOXL, LDLRAD3, TM9SF1, RPL5P29, SMPD4, RP11-248J23.5, SEPTIN1, HERC5, RP11-474G23.1, AADACL3, RPL21P2, MYPOP, BOP1, PCNA, ETV4, SAPCD2, RNF4, RPSAP14, ARTN, CLNS1A, AC093107.7, NUP205, GPER1, LPCAT1,
PPRC1, FOXM1, SLBP, CNN2P9, GGT8P, AHSA1, RP11-196G11.1, SF3B3, HSPB1P2, GNRH1, LAPTM4B, SH2D5, PLK1, GEMIN4, KIFC1, PRR22, ABHD17AP4, HOXD11, AZIN2, RAD23B, SSU72L5, CYCSP39, SSU72L2, HOXD12, GOT2,
NEK2P4, FSCN1, HMX1, TFR2, CHCHD2P8, FAM201B, SLC9A3P2, TK1, RP5-961K14.1, LHX3, RP11-7F17.1, PAICS, BST2, XRCC6P2, RP11-216L13.21, VAV2, CDC25B, HSPE1P3, KRT8P14, SSTR5, CCT5P2, CDC42P3, HTR6, CRYBB2, RP11-540B6.2,
RFC2, CFL1P1, CHCHD2, RP11-5P18.10, RP11-674I16.2, DTD2, SLC25A5P5, ORC1, RANP1, TEX19, DNMT3B, NKX2-8, YBX1P2, KRT18P28, RP11-564C24.1, CTC-308K20.3, DUSP5P1, C1QL4, GAPDHP40, SPANXA1, SPANXA2, HNRNPA3P10, SOX7, HSPE1-MOB4, VAX2,
CCT5, HSP90AB1, MCM2, ALX4, AL021546.6, PPIAP9, RP11-989E6.13, TAS2R38, ANKRD63, OR2AG2, GAA, RANP6, CFL1P4, CDCA8, AC078899.1, CHCHD2P2, JPH3, ONECUT1, ACTL8, AC018641.7, SCFD1, IQCJ-SCHIP1, MYBBP1A, RP11-692N5.2, OGFR,
HOXD13, GAPDHP72, TLX1, PSPHP1, AC097711.1, POLD2P1, MYBL2, HMGA1P8, EGFR, HASPIN, KRT8P15, CUL2, CCT6A, TIGD3, MAGEE2, KRT9, KLK6, P2RX5, SRP9P1, SMCR8, RP11-244F12.1, GAPDHP29, MTX1LP, DHTKD1, KRTCAP3,
PHKG1P2, PES1, YWHAZP2, AVEN, AC104076.2, SPANXC, CDCA7, PAX7, KLK14, G6PD, RP11-262H14.5, CLUHP3, CSNK2A1, RAD51, RP11-146E13.5, PKMP5, SCD, PPIAL4C, NSUN2, SPIN1, H2BW1, RXRA, GJA3, RFT1, VDR,
PRR25, XRCC6P5, MCM6, ERP29P1, GAPDHP58, SCDP1, GAPDHP38, RP1-273G13.2, SMN1, LRRC37A16P, POTEF, PTK2, MADCAM1, LSM14B, INHA, ULBP3, GAPDHP65, RP11-109L13.1, ZDHHC23, EIF5AP4, RP11-571M6.15, EIF4A1P7, SUMF2, EIF4H, MCM7,
KRT8P13, VSX2, RP11-550F7.1, RP4-641G12.4, ANXA2P1, WNT7B, RP11-603B24.2, MLF2, TEX2, RPL8, KRT74, C12orf43, RBMXP2, TMEM184B, MRPS17, SLC25A31, GEMIN8P4, DARS2, WDFY1, NKX2-3, ATIC, ARHGAP42P2, ST13P10, RP11-449H3.1, ST13P12,
SAR1AP1, RPL7AP57, NANS, FIBCD1, RFWD3, CORIN, SCRN1, AC133965.1, SPANXD, GTF2IP5, RP11-461G12.2, PCNAP3, NUTM2F, ALG1L6P, MRPL3, HNRNPA3P1, RPS20P2, NBR2, UBQLN4P1, ATP1B3P1, AURKA, HNRNPA3P12, USP18, ESPNL, B4GALNT1,
AHCY, RPL23P11, CCER2, GAPDHP69, TIMCCP1, TSSK6, RP11-403B2.3, SYNJ1, RP1-15D7.1, MDGA2, SETP14, EIF5A, PELP1, DSTNP1, ACTBP1, TRAP1, MCF2, HNRNPA1P8, IRX2-DT, RP11-500M8.7, VOPP1, FOXE1, KRT8P23, HNRNPA1P28, SF3A3,
KIRREL2, ANXA2P3, SLC3A2, HSPD1, NRDC, NKX1-2, HDGF, COL17A1, ZDHHC18, RP1-96H9.5, RP11-895M11.2, RP11-81H14.3, KRT8P5, SETP7, CDH3, FERMT1, G6PC2, ALPP, ZDHHC4, RPSAP26, HOXC9, HSPD1P5, LL0XNC01-116E7.4, CDH24, TEX264
